Organism: Homo sapiens
Source: Enrichr library HuBMAP ASCT plus B augmented w RNAseq Coexpression
Set type: marker genes of a cell type
Resource: https://hubmapconsortium.github.io/ccf-asct-reporter/

Genes (100):
APOB, COL14A1, C3, SLC22A3, TFPI, CP, CALCRL, PRELP, PTPRB, DPT, SLC40A1, MYLK, ABCA1, OMD, PODN, CFI, CFH, ADGRF5, ALDH2, FMO2, ASPN, FHL5, CPXM2, PDE3A, ADH1A,
LUM, PALMD, SFRP4, MXRA5, ITIH5, KDR, C1QTNF7, GIPC2, PLVAP, CLEC14A, VCAM1, SLCO2B1, CCL21, AGTR1, SPARCL1, ALDH1A1, MAOB, FAM20A, ACTA2, ADH1B, ACSM5, DCN, SYNPO2, CCL14, LYVE1,
OLFML1, SELE, CD34, GJA4, TEK, COL3A1, IQGAP2, IGF1, SEC16B, PTPRM, PDGFRA, SPTLC3, C1R, CDH5, ARHGEF15, ABCA8, MEDAG, ADGRL4, C6, BHMT2, A2M, MRC1, OGN, AVPR1A, IL33,
ABCA9, PCK1, C7, PLSCR4, ADH1C, ABCA6, ABI3BP, COL15A1, ITGA1, MYH11, C1S, FGD5, RARRES2, PLA2G2A, ELN, POSTN, SERPING1, EMCN, ANGPTL1, ECM2, RNASE4, COL1A2, FMOD, AQP7, PLN

Gene list: Inh L3-5 Vip Hs3St3A1 (id:314)
